Gene list: Coronary Artery Disease
Species: Homo sapiens
Database: Enrichr library PhenGenI Association 2021
Set type: genes mapped to variants associated with a trait
Resource: https://www.ncbi.nlm.nih.gov/gap/phegeni

Genes (471):
ABCA4 ABCB5 ABHD2 ABLIM2 ABO ACO1 ACTA1 ACTN1 ADAM20P3 ADAMTS7 ADAMTS8 ADH5P4 ADISSP AFF3 AGAP1 AGR2 AGR3 AHCTF1P1 AJAP1 ALDH1B1 ALK AMD1P1 ANKRD18EP ANKRD7 ANO3
ANXA5 APLNR APOC1 ARF4P5 ARHGAP17 ARL3 ARSB ASS1P10 ATP2B1 ATXN1 ATXN7L3B ATXN8OS AURKC BACH2 BARD1 BARHL2 BBX BCAS3 BLTP2 BOD1L2 BSND BTBD3 BTF3P2 C10orf90 C1orf94
CACYBPP2 CAMTA1 CBLN2 CCDC68 CCL27 CCSAP CD55 CDH13 CDK4P1 CDKN2B-AS1 CELSR2 CENPQ CFAP58 CHCHD3P2 CHST15 CIBAR1-DT CISD1P1 CKS1BP5 CKS2 CLMN CLMP CMBL CMC1 CNRIP1 CNTFR-AS1
CNTN1 CNTN3 COL14A1 COL1A2 COL23A1 COL4A2 COL5A1 COX6CP6 CR2 CRTAC1 CTNNA2 CTTNBP2 CXCL12 CYCSP39 CYLC2 DCANP1 DCC DCLK2 DDX18P5 DDX20 DELEC1 DIRAS2 DLC1 DNAH5 DOK6
DPT DUSP4 ECI2 EEF1A1P27 EIF4A1P12 ELAVL2 ELOCP3 EMID1 ENOX1 ENTREP2 EOMES EPHA6 EXOC6 FAM110B FAM124A FAM170A FAM201A FAM241B FAR2 FGD6 FHIT FURIN FUT9 GABRA1 GAD2
GALNT18 GAPDHP71 GGCX GOLGA3 GPR158 GPR79P GPX1P2 GRIP1 GRM2 GTF3AP6 GTSCR1 GUCY1A1 HACD4 HCFC2P1 HDAC9 HDGFL1 HGF HHEX HHIPL1 HIF1AN HMGB3P23 HMGN2P29 HNMT HNRNPA1L3 HNRNPA1P4
HNRNPA1P74 HS3ST4 HSP90AB5P HSP90AB7P HSPA8P10 HTR1F IFI27L1 IFTAP IGFBP7 IL1RAP IL4R IL6R INKA2 INO80C IPPKP1 IQCF6 IQCJ ITGA1 ITGB8 IZUMO3 JCAD KCNAB1 KCNE2 KCNK5 KCNN3
KIAA0087 KIAA0825 KIRREL1 KRT18P41 KRT18P46 KRT18P47 KSR2 LAMP1 LDLR LGMNP1 LHFPL6 LINC00310 LINC00343 LINC00379 LINC00380 LINC00578 LINC00701 LINC00709 LINC00841 LINC00861 LINC00867 LINC01007 LINC01121 LINC01134 LINC01187
LINC01254 LINC01276 LINC01280 LINC01312 LINC01412 LINC01476 LINC02860 LINC02906 LINGO2 LIPA LOC100507424 LOC101927896 LOC101928298 LOC101928476 LOC101928595 LOC101928923 LOC101929468 LOC101929497 LOC101929633 LOC102723323 LOC102724389 LOC285889 LOC392232 LOC400499 LOC400684
LPA LPAR1 LPL LRIG1 LRRC30 LRRC55 LRTM1 LSM1P1 LSM8 LY86 MACC1-AS1 MACROH2A1 MAD1L1 MAGI2 MAIP1 MAP3K7 MC4R MIA3 MIR1263 MIR30B MIR3153 MIR3659 MIR3974 MIR3976 MIR4419B
MIR4493 MIR4643 MIR4669 MIR4693 MIR4759 MIR548AE1 MIR548G MIR552 MIR8060 MIR924HG MMUT MN1 MOCS3P2 MRPL13 MRPS36P2 MRTFA MSR1 MTBP MTCL1P1 MTCL2 MTHFR MTND1P20 MTND1P36 MTND5P21 MTND5P30
MTRNR2L12 MYL10 MYO16 NCR2 NFYAP1 NOA1 NOS3 NR4A2 NRG1 NRXN3 NSG2 NTRK3 NUFIP1P1 OAT OLFM4 ONECUT2 OR7E109P OSBPL9P3 OSR1 OSTF1 OSTF1P1 OTX2P1 PA2G4P2 PAPPA2 PAX2
PCCA PCSK9 PDYN PDZRN3 PEBP4 PFKP PHACTR1 PHLDB2 PIGHP1 PLCL1 PLG PLPP3 PLXDC2 POM121L9P PPP2R2B-IT1 PRL PRLHR PROCA1 PRR16 PSMC1P11 PSMD14 PTN PTPRG QRFPR R3HCC1L
RALYL RANBP3L RBMX2P4 RFX3 RNA5SP181 RNA5SP291 RNA5SP426 RNA5SP450 RNU4-10P RNU7-89P RNY4P18 RNY4P21 RNY4P22 RPL15P22 RPL15P5 RPL17P33 RPL21P41 RPL26P21 RPL29P27 RPL30P9 RPL31P26 RPL31P32 RPL31P42 RPL31P48 RPL32P19
RPL5P31 RPL7AP21 RPL7AP40 RPL7AP56 RPL7AP57 RPL7AP67 RPL7P2 RPL7P20 RPLP0P9 RPP25L RPS11P4 RPS15AP21 RPS3AP49 RPS3AP6 RRAGC RSL24D1 SACK1B SAP18 SARAF SATB2 SCML2P2 SCN2A SDK1 SEMA3C SEPTIN2P1
SERF1AP1 SGCZ SH2B3 SH2D4A SH2D4B SH3BP4 SH3PXD2B SH3RF3 SHB SHOC1 SI SIX2 SLC22A2 SLC22A3 SLC25A51P2 SLC25A5P8 SLC38A11 SLC38A4 SMAD3 SMARCA4 SMG6 SMOC2 SNORD3F SNX18 SOD1P2
SORBS1 SORCS1 SORCS3 SOX1 SPATS2L SPTY2D1 SSTR1 ST13P20 ST8SIA3 STK32A STK35 STMND1 STOML3 SWAP70 SYNE3 TAC1 TANC1 TANK TARID TBX18 TBX5-AS1 TERF1P3 TEX29 TEX36 THAP12P2
TIMM17BP1 TLDC2 TMEM132C TMEM200C TMEM215 TMEM245 TMEM86A TMEM8B TMEM97P2 TMOD1 TPBG TRIB1 TRIM61 TRIM9 TRK-CTT1-2 TSPEAR TSPEAR-AS1 TTC6 TUBB6P1 TWIST1 UBE3D UBE4B UFL1 UGT3A1 UNGP1
UQCRHP4 UST VAT1L VENTXP3 VENTXP7 VGLL3 VGLL4 VSX2 WDR1 WNT5A YPEL5 YWHABP1 ZBTB7C ZC3H11D ZC3HC1 ZMAT4 ZNF264 ZNF280B ZNF326 ZNF385D ZNF783
